cortical microtubule
Macaca mulatta, Gene Ontology annotations

Arrays of microtubules underlying and connected to the plasma membrane in the cortical cytosol.

Identifier: GO:0055028
Parent terms: is a cytoplasmic microtubule; part of cortical microtubule cytoskeleton
Aspect: cellular component
Evidence codes: IEA electronic annotation

Genes annotated directly (1):
- NUMA1 (nuclear mitotic apparatus protein 1): located in, IEA
